Organism: Xenopus laevis
Source: Gene Ontology annotations
Aspect: cellular component
Evidence codes: IEA electronic annotation

Genes annotated directly (1):
- traf2.L (TNF receptor associated factor 2 L homeolog): part of, IEA

GO term: IRE1-TRAF2-ASK1 complex
A protein complex of the endoplasmic reticulum membrane that consists of IRE1 (Inositol-requiring enzyme-1), TRAF2 (TNF receptor-associated factor 2) and ASK1 (Apoptosis signal-regulating kinase 1, a MAP3K).
Identifier: GO:1990604
Parent terms: is a membrane protein complex; is a endoplasmic reticulum protein-containing complex; part of endoplasmic reticulum membrane
